pontocerebellar hypoplasia type 2A
Rattus norvegicus, Alliance of Genome Resources disease annotations

A severe pontocerebellar hypoplasia that is characterized by progressive microcephaly, chorea, epilepsy and hyperreflexia, has material basis in autosomal recessive inheritance of mutation in the TSEN54 gene.

Identifier: DOID:0060267
Synonyms: PCH2A; pontocerebellar hypoplasia with progressive cerebral atrophy; Volendam neurodegenerative disease
Parent terms: is a autosomal recessive disease; is a pontocerebellar hypoplasia type 2
Evidence codes: IEA electronic annotation

Associated genes (1):
- Tsen54 (tRNA splicing endonuclease subunit 54): implicated via orthology, IEA based on TSEN54 (Hsa)
